protein-glutamine glutaminase activity
Danio rerio, Gene Ontology annotations

Catalysis of the reaction: L-glutaminyl-[protein] + H2O = L-glutamyl-[protein] + NH4+.

Identifier: GO:0050568
Parent terms: is a hydrolase activity, acting on carbon-nitrogen (but not peptide) bonds, in linear amides; is a catalytic activity, acting on a protein
Aspect: molecular function
Evidence codes: IEA electronic annotation

Genes annotated directly (1):
- tgm8 (transglutaminase 8): enables, IEA
